# Regulation of Telomerase

Organism: Homo sapiens
Source: Harmonizome dataset PID Pathways
Set type: pathway
Association: protein-pathway associations from curated pathways
Measurement: association by literature curation

Genes (66):
ACD, MAPK3, MTOR, RAD1, PINX1, SIN3B, NFKB1, IRF1, IFNG, SP1, NBN, PTGES3, RBBP7, XRCC5, MYC, DKC1, HNRNPC, RAD9A, MAPK1, EGF, TNKS, WT1, XRCC6, MRE11, EGFR,
MAX, YWHAE, WRN, SAP30, SMG6, HSP90AA1, HUS1, POT1, MXD1, RBBP4, BLM, JUN, TERF1, UBE3A, E2F1, SAP18, TINF2, HDAC1, NR2F2, IFNAR2, ESR1, RPS6KB1, PARP2, IL2, ABL1,
TERT, FOS, CCND1, SMAD3, AKT1, SIN3A, TERF2, RAD50, TGFB1, SMG5, TERF2IP, SP3, HDAC2, ATM, NUCLEOLIN, CDKN1B

Link: http://public.ndexbio.org/#/network/4dfe97ca-6195-11e5-8ac5-06603eb7f303
